GO term: stereocilium bundle organization
Species: Homo sapiens
Database: Gene Ontology annotations
Description: A process that is carried out at the cellular level which results in the assembly, arrangement of constituent parts, or disassembly of a sensory hair cell stereocilium bundle.
Identifier: GO:0160194
Parent terms: is a cellular component organization
Aspect: biological process
Evidence codes: IEA electronic annotation; ISS sequence or structural similarity

Genes annotated directly (2):
- EMX2 (empty spiracles homeobox 2): involved in, ISS; IEA
- GPR156 (G protein-coupled receptor 156): involved in, ISS
